Organism: Bos taurus
Source: Gene Ontology annotations
Aspect: biological process
Evidence codes: IEA electronic annotation

Genes annotated directly (1):
- SOSTDC1 (sclerostin domain containing 1): involved in, IEA

GO term: negative regulation of determination of dorsal identity
Any process that stops, prevents, or reduces the frequency, rate or extent of determination of dorsal identity.
Identifier: GO:2000016
Parent terms: is a negative regulation of multicellular organismal process; is a regulation of determination of dorsal identity
Regulates: negatively regulates determination of dorsal identity
